nucleosomal DNA binding
Caenorhabditis elegans, Gene Ontology annotations

Binding to the DNA portion of a nucleosome.

Identifier: GO:0031492
Parent terms: is a chromatin DNA binding; is a nucleosome binding
Aspect: molecular function
Evidence codes: IBA biological aspect of ancestor

Genes annotated directly: enables, IBA (7):
hil-2 hil-4 hil-1 his-24 hil-5 hil-3 hil-6
